# Parakeratosis

Organism: Homo sapiens
Source: Enrichr library GeDiPNet 2023
Set type: genes associated with a disease
Resource: http://gedipnet.bicnirrh.res.in/

Genes (19):
TRPV3, MVD, NIPAL4, CLDN1, MBTPS2, POMP, CARD14, NLRP1, FLG2, MVK, IL36RN, SPINK5, NSDHL, CYP4F22, TGM1, PMVK, DSP, LORICRIN, RHBDF2
